autosomal dominant nonsyndromic deafness 84
Drosophila melanogaster, Alliance of Genome Resources disease annotations

An autosomal dominant nonsyndromic deafness characterized by bilateral, progressive sensorineural hearing loss with variable onset and audiogram shape that has material basis in heterozygous mutation in the ATP11A gene on chromosome 13q34.

Identifier: DOID:0070604
Synonyms: autosomal dominant deafness 84; DFNA84; HEARING LOSS, AUTOSOMAL DOMINANT 84
Parent terms: is a autosomal dominant nonsyndromic deafness
Evidence codes: IEA electronic annotation

Associated genes (2):
- CG9981 (uncharacterized protein): implicated via orthology, IEA based on ATP11A (Hsa)
- CG4301 (uncharacterized protein): implicated via orthology, IEA based on ATP11A (Hsa)
